Organism: Homo sapiens
Source: Harmonizome dataset GO Molecular Function Annotations 2025
Set type: molecular function
Association: gene-molecular function associations from curated gene annotations
Measurement: association by literature curation

Genes (29):
HIF1AN, NPM1, DNAJA3, COMMD8, PSMA6, FOXP3, TAF4B, FAF1, COMMD6, PDCD11, GSK3B, MTDH, ANKRD42, BRMS1L, HDAC2, EP300, RELA, HDAC3, CDKN2A, NFKBIA, RNF25, COMMD7, CDK5RAP3, ANXA4, HDAC1,
TP53BP2, CPNE1, BCL10, SETD6

Set: NF-kappaB binding
Interacting selectively and non-covalently with NF-kappaB, a transcription factor for eukaryotic RNA polymerase II promoters. (Gene Ontology, GO_0051059)
Link: http://amigo.geneontology.org/amigo/term/GO:0051059
